Organism: Rattus norvegicus
Source: Reactome, Enrichment Map gene sets
Note: members projected from human orthologs

Genes (114):
Akt1, Akt2, Akt3, Als2, Als2cl, Ankrd27, Arf6, Ccz1, Chm, Chml, Dennd1a, Dennd1b, Dennd1c, Dennd2a, Dennd2b, Dennd2c, Dennd2d, Dennd3, Dennd4a, Dennd4b, Dennd4c, Dennd5a, Dennd5b, Dennd6a, Dennd6b,
Gabarap, Gabarapl2, Gapvd1, Gdi1, Gdi2, Hps1, Hps4, LOC100909916, Madd, Map1lc3b, Mon1a, Mon1b, Optn, Rab10, Rab11a, Rab11b, Rab12, Rab13, Rab14, Rab18, Rab1a, Rab1b, Rab21, Rab27a, Rab27b,
Rab31, Rab33a, Rab33b, Rab35, Rab38, Rab39a, Rab3a, Rab3gap1, Rab3gap2, Rab3il1, Rab3ip, Rab4a, Rab5a, Rab5b, Rab5c, Rab6a, Rab6b, Rab7a, Rab7b, Rab8a, Rab8b, Rab9a, Rab9b, Rabgap1, Rabgef1,
Rgp1, Ric1, Rin1, Rin2, Rin3, Rinl, Sbf1, Sbf2, Sytl1, Tbc1d10a, Tbc1d10b, Tbc1d10c, Tbc1d13, Tbc1d14, Tbc1d15, Tbc1d16, Tbc1d17, Tbc1d2, Tbc1d24, Tbc1d25, Tbc1d7, Trappc1, Trappc10, Trappc11, Trappc12,
Trappc13, Trappc2, Trappc2l, Trappc3, Trappc4, Trappc5, Trappc6a, Trappc6b, Trappc8, Trappc9, Tsc1, Tsc2, Ulk1, Ywhae

Pathway: Rab regulation of trafficking
Identifier: 10186751
